vesicle transport along actin filament
Rattus norvegicus, Gene Ontology annotations

Movement of a vesicle along an actin filament, mediated by motor proteins.

Identifier: GO:0030050
Parent terms: is a actin filament-based movement; is a actin filament-based transport; is a vesicle cytoskeletal trafficking
Aspect: biological process
Evidence codes: IDA direct assay; IMP mutant phenotype; ISO sequence orthology

Genes annotated directly (5):
- Actn4 (actinin alpha 4): involved in, ISO
- Fnbp1l (formin binding protein 1-like): involved in, ISO
- Myo1c (myosin 1C): acts upstream of or within, ISO
- Myo5a (myosin VA): involved in, IMP PMID:11470781; IMP PMID:16190983; ISO
- Wasl (WASP like actin nucleation promoting factor): involved in, IDA PMID:20730103
